Platelet Storage Pool Deficiency
Homo sapiens, DisGeNET, all sources

UMLS: C0032197
Class: Disease or Syndrome

Score 0.3 or more (1):
- GFI1B (growth factor independent 1B transcriptional repressor)

Score 0.1 to 0.3 (14):
BLOC1S6, HPS1, RAB27A, RAB27B, AP3B1, AP3D1, DTNBP1, LYST, HPS5, SLC7A11, BLOC1S5, HPS3, DOCK7, HPS4

Score below 0.1, mostly text-mined (7):
HOXD13, RUNX1, CSF3, F10, TFF1, ABCC4, PRDX5
